MP:0003403 absent placental labyrinth
Mus musculus, Enrichr library MGI Mammalian Phenotype 2017

Set type: genes associated with a phenotype

Genes (20):
- Arnt (aryl hydrocarbon receptor nuclear translocator)
- Chm (CHM Rab escort protein)
- Dlx3 (distal-less homeobox 3)
- Dnajb6 (DnaJ heat shock protein family (Hsp40) member B6)
- Erf (Ets2 repressor factor)
- Fgfr2 (fibroblast growth factor receptor 2)
- Gcm1 (glial cells missing homolog 1)
- Mapk14 (mitogen-activated protein kinase 14)
- Ncoa6 (nuclear receptor coactivator 6)
- Nodal (nodal growth differentiation factor)
- Peg10 (paternally expressed 10)
- Pnpla6 (patatin-like phospholipase domain containing 6)
- Slc34a2 (solute carrier family 34 (sodium phosphate), member 2)
- Slc8a1 (solute carrier family 8 (sodium/calcium exchanger), member 1)
- Spint1 (serine protease inhibitor, Kunitz type 1)
- Tfap2c (transcription factor AP-2, gamma)
- Tmed2 (transmembrane p24 trafficking protein 2)
- Xist (inactive X specific transcripts)
- Zfp36l1 (zinc finger protein 36, C3H type-like 1)
- Zfp568 (zinc finger protein 568)
